basophil activation
Macaca mulatta, Gene Ontology annotations

The change in morphology and behavior of a basophil resulting from exposure to a cytokine, chemokine, soluble factor, or to (at least in mammals) an antigen which the basophil has specifically bound via IgE bound to Fc-epsilonRI receptors.

Identifier: GO:0045575
Parent terms: is a granulocyte activation
Child terms with annotated genes: basophil activation involved in immune response (2)
Aspect: biological process
Evidence codes: IEA electronic annotation

Genes annotated directly (1):
- PRG3 (proteoglycan 3, pro eosinophil major basic protein 2): involved in, IEA

Further genes annotated to more specific terms (2):
- KARS1 (lysyl-tRNA synthetase 1)
- ENPP3 (ectonucleotide pyrophosphatase/phosphodiesterase 3)
